KNS62
Homo sapiens, Harmonizome dataset DepMap CRISPR Gene Dependency

Lung Squamous Cell Carcinoma cell line (Cancer Dependency Map)

Link: https://depmap.org/portal/cell_line/ACH-000858
Set type: cell line
Association: gene-cell line associations by sensitivity of cell line to gene knockdown
Measurement: relative cell proliferation

Genes (124):
- EIF2AK3 (eukaryotic translation initiation factor 2 alpha kinase 3)
- RBMXL3 (RBMX like 3)
- SERPINB6 (serpin family B member 6)
- ZNF396 (zinc finger protein 396)
- CCDC8 (coiled-coil domain containing 8 subunit of 3M complex)
- CHDH (choline dehydrogenase)
- FOXD4L5 (forkhead box D4 like 5)
- AKAP11 (A-kinase anchoring protein 11)
- PCDHB5 (protocadherin beta 5)
- PPOX (protoporphyrinogen oxidase)
- HTN3 (histatin 3)
- AGK (acylglycerol kinase)
- TP63 (tumor protein p63)
- KRTAP1-1 (keratin associated protein 1-1)
- COA4 (cytochrome c oxidase assembly factor 4 homolog)
- CHCHD5 (coiled-coil-helix-coiled-coil-helix domain containing 5)
- ATPAF2 (ATP synthase mitochondrial F1 complex assembly factor 2)
- LY75 (lymphocyte antigen 75)
- GPR45 (G protein-coupled receptor 45)
- OR2A25 (olfactory receptor family 2 subfamily A member 25)
- HSPA13 (heat shock protein family A (Hsp70) member 13)
- OR51L1 (olfactory receptor family 51 subfamily L member 1)
- VPS8 (VPS8 subunit of CORVET complex)
- RTL8A (retrotransposon Gag like 8A)
- TGFBRAP1 (transforming growth factor beta receptor associated protein 1)
- OR10K2 (olfactory receptor family 10 subfamily K member 2)
- HMBS (hydroxymethylbilane synthase)
- GPR17 (G protein-coupled receptor 17)
- PABPN1L (PABPN1 like, cytoplasmic)
- TAGLN3 (transgelin 3)
- GRIN2B (glutamate ionotropic receptor NMDA type subunit 2B)
- LGI1 (leucine rich glioma inactivated 1)
- EXOC2 (exocyst complex component 2)
- BOC (BOC cell adhesion associated, oncogene regulated)
- HRAS (HRas proto-oncogene, GTPase)
- GPR78 (G protein-coupled receptor 78)
- LOXL3 (lysyl oxidase like 3)
- ANO8 (anoctamin 8)
- COL6A6 (collagen type VI alpha 6 chain)
- DRD3 (dopamine receptor D3)
- C2orf80 (chromosome 2 open reading frame 80)
- NDUFA3 (NADH:ubiquinone oxidoreductase subunit A3)
- APLP1 (amyloid beta precursor like protein 1)
- SLC25A51 (solute carrier family 25 member 51)
- PET117 (PET117 cytochrome c oxidase chaperone)
- CLUH (CLUH binding protein of NUMT mRNA)
- COX19 (cytochrome c oxidase assembly factor COX19)
- EFCC1 (EF-hand and coiled-coil domain containing 1)
- ANKLE1 (ankyrin repeat and LEM domain containing 1)
- ITPRIPL1 (ITPRIP like 1)
- RAB6B (RAB6B, member RAS oncogene family)
- ZNF775 (zinc finger protein 775)
- TIFAB (TIFA inhibitor)
- CLTCL1 (clathrin heavy chain like 1)
- MRM3 (mitochondrial rRNA methyltransferase 3)
- COQ7 (coenzyme Q7, hydroxylase)
- ADCK2 (aarF domain containing kinase 2)
- SGSM1 (small G protein signaling modulator 1)
- ANKRD34A (ankyrin repeat domain 34A)
- CORIN (corin, serine peptidase)
- NDUFS7 (NADH:ubiquinone oxidoreductase core subunit S7)
- TEX44 (testis expressed 44)
- SLC25A28 (solute carrier family 25 member 28)
- NDUFA9 (NADH:ubiquinone oxidoreductase subunit A9)
- NDUFA10 (NADH:ubiquinone oxidoreductase subunit A10)
- MYO15A (myosin XVA)
- ACP7 (acid phosphatase 7, tartrate resistant (putative))
- H2BC14 (H2B clustered histone 14)
- NDUFAF7 (NADH:ubiquinone oxidoreductase complex assembly factor 7)
- ANAPC13 (anaphase promoting complex subunit 13)
- NDUFV2 (NADH:ubiquinone oxidoreductase core subunit V2)
- FBXO41 (F-box protein 41)
- GTPBP10 (GTP binding protein 10)
- GTPBP8 (GTP binding protein 8)
- PRR23A (proline rich 23A)
- PDSS1 (decaprenyl diphosphate synthase subunit 1)
- MRPL22 (mitochondrial ribosomal protein L22)
- PSKH2 (protein serine kinase H2)
- DLG5 (discs large MAGUK scaffold protein 5)
- PDE8B (phosphodiesterase 8B)
- IBA57 (iron-sulfur cluster assembly factor IBA57)
- ECSIT (ECSIT signaling integrator)
- PTGER3 (prostaglandin E receptor 3)
- CCDC51 (coiled-coil domain containing 51)
- NDUFAF5 (NADH:ubiquinone oxidoreductase complex assembly factor 5)
- RABIF (RAB interacting factor)
- SUGP2 (SURP and G-patch domain containing 2)
- ATP2B1 (ATPase plasma membrane Ca2+ transporting 1)
- RAB33A (RAB33A, member RAS oncogene family)
- ATP5PO (ATP synthase peripheral stalk subunit OSCP)
- PALD1 (phosphatase domain containing paladin 1)
- GTPBP3 (GTP binding protein 3, mitochondrial)
- C1QC (complement C1q C chain)
- ZP1 (zona pellucida glycoprotein 1)
- LYRM7 (LYR motif containing 7)
- JUNB (JunB proto-oncogene, AP-1 transcription factor subunit)
- DIRAS1 (DIRAS family GTPase 1)
- CNTD1 (cyclin N-terminal domain containing 1)
- CCNC (cyclin C)
- CC2D1A (coiled-coil and C2 domain containing 1A)
- CABYR (calcium binding tyrosine phosphorylation regulated)
- STXBP3 (syntaxin binding protein 3)
- SHROOM1 (shroom family member 1)
- CPOX (coproporphyrinogen oxidase)
- C10orf105 (chromosome 10 open reading frame 105)
- OR51A2 (olfactory receptor family 51 subfamily A member 2)
- UQCR10 (ubiquinol-cytochrome c reductase, complex III subunit X)
- ANKRD13B (ankyrin repeat domain 13B)
- TAFA3 (TAFA chemokine like family member 3)
- COMT (catechol-O-methyltransferase)
- CYP4B1 (cytochrome P450 family 4 subfamily B member 1)
- PRR23C (proline rich 23C)
- HSD3B1 (hydroxy-delta-5-steroid dehydrogenase, 3 beta- and steroid delta-isomerase 1)
- RBFA (ribosome binding factor A)
- CSDE1 (cold shock domain containing E1)
- ACAD9 (acyl-CoA dehydrogenase family member 9)
- NDUFB2 (NADH:ubiquinone oxidoreductase subunit B2)
- HSD17B2 (hydroxysteroid 17-beta dehydrogenase 2)
- LCE3C (late cornified envelope 3C)
- CEPT1 (choline/ethanolamine phosphotransferase 1)
- NDUFC1 (NADH:ubiquinone oxidoreductase subunit C1)
- DDX28 (DEAD-box helicase 28)
- IFNA17 (interferon alpha 17)
- MRPS9 (mitochondrial ribosomal protein S9)
